Organism: Mus musculus
Source: Gene Ontology annotations
Aspect: biological process
Evidence codes: IEA electronic annotation; IMP mutant phenotype

Genes annotated directly (2):
- Lgr4 (leucine-rich repeat-containing G protein-coupled receptor 4): involved in, IMP PMID:21523854
- Lhx1 (LIM homeobox protein 1): involved in, IEA

Further genes annotated to more specific terms (9):
- Osr1 (odd-skipped related transcription factor 1)
- Pdgfb (platelet derived growth factor subunit B)
- Pdgfrb (platelet derived growth factor receptor, beta polypeptide)
- Pdgfra (platelet derived growth factor receptor, alpha polypeptide)
- Aqp1 (aquaporin 1)
- Tcf21 (transcription factor 21)
- Cd34 (CD34 antigen)
- Lamb2 (laminin, beta 2)
- Nphs2 (nephrosis 2, podocin)

GO term: metanephric glomerulus development
The progression of the metanephric glomerulus over time from its initial formation until its mature state. The metanephric glomerulus is a capillary tuft which forms a close network with the visceral epithelium (podocytes) and the mesangium to form the filtration barrier and is surrounded by Bowman's capsule in nephrons of the mature vertebrate kidney, or metanephros.
Identifier: GO:0072224
Synonyms: metanephric glomerular development
Parent terms: is a glomerulus development; part of metanephric nephron development
Child terms with annotated genes: metanephric glomerulus vasculature development (7); metanephric glomerular epithelium development (3); metanephric glomerular basement membrane development (1); metanephric glomerulus morphogenesis (3)
